# negative regulation of calcium ion transmembrane transporter activity (GO:1901020)

Organism: Homo sapiens
Source: miEAA, GO Annotations indirect mature

microRNAs (182):
hsa-let-7a-2-3p, hsa-let-7b-5p, hsa-let-7c-3p, hsa-let-7e-5p, hsa-let-7g-3p, hsa-miR-1-3p, hsa-miR-100-5p, hsa-miR-106a-3p, hsa-miR-10b-3p, hsa-miR-1227-3p, hsa-miR-122b-5p, hsa-miR-1233-5p, hsa-miR-1246, hsa-miR-1261, hsa-miR-1266-3p, hsa-miR-1279, hsa-miR-1290, hsa-miR-1304-5p, hsa-miR-130a-3p, hsa-miR-130b-3p, hsa-miR-142-3p, hsa-miR-149-5p, hsa-miR-152-5p, hsa-miR-182-3p, hsa-miR-1827,
hsa-miR-186-5p, hsa-miR-1911-5p, hsa-miR-1914-3p, hsa-miR-194-3p, hsa-miR-19a-5p, hsa-miR-19b-1-5p, hsa-miR-19b-2-5p, hsa-miR-200c-5p, hsa-miR-203a-5p, hsa-miR-203b-3p, hsa-miR-2053, hsa-miR-206, hsa-miR-221-3p, hsa-miR-26a-5p, hsa-miR-26b-5p, hsa-miR-301a-3p, hsa-miR-301b-3p, hsa-miR-302a-5p, hsa-miR-302c-5p, hsa-miR-30a-3p, hsa-miR-30a-5p, hsa-miR-30c-1-3p, hsa-miR-30c-2-3p, hsa-miR-30e-3p, hsa-miR-31-5p,
hsa-miR-3133, hsa-miR-3136-5p, hsa-miR-3167, hsa-miR-3173-3p, hsa-miR-3184-5p, hsa-miR-32-3p, hsa-miR-320a-3p, hsa-miR-323a-5p, hsa-miR-329-5p, hsa-miR-33a-3p, hsa-miR-3613-3p, hsa-miR-3662, hsa-miR-3666, hsa-miR-3680-3p, hsa-miR-369-3p, hsa-miR-374c-5p, hsa-miR-3977, hsa-miR-409-3p, hsa-miR-423-5p, hsa-miR-4264, hsa-miR-4271, hsa-miR-4276, hsa-miR-4280, hsa-miR-4295, hsa-miR-4433b-3p,
hsa-miR-4439, hsa-miR-4445-5p, hsa-miR-4464, hsa-miR-4468, hsa-miR-4495, hsa-miR-450b-5p, hsa-miR-4530, hsa-miR-454-3p, hsa-miR-4540, hsa-miR-4671-3p, hsa-miR-4691-3p, hsa-miR-4711-3p, hsa-miR-4725-3p, hsa-miR-4748, hsa-miR-4775, hsa-miR-4779, hsa-miR-4786-5p, hsa-miR-4797-3p, hsa-miR-484, hsa-miR-493-5p, hsa-miR-5002-5p, hsa-miR-507, hsa-miR-5087, hsa-miR-5190, hsa-miR-5192,
hsa-miR-5194, hsa-miR-548a-5p, hsa-miR-548ab, hsa-miR-548ad-5p, hsa-miR-548ae-5p, hsa-miR-548ak, hsa-miR-548am-5p, hsa-miR-548an, hsa-miR-548ap-5p, hsa-miR-548aq-5p, hsa-miR-548ar-5p, hsa-miR-548as-5p, hsa-miR-548au-5p, hsa-miR-548av-5p, hsa-miR-548ay-5p, hsa-miR-548az-5p, hsa-miR-548b-3p, hsa-miR-548b-5p, hsa-miR-548bb-5p, hsa-miR-548c-5p, hsa-miR-548d-5p, hsa-miR-548h-5p, hsa-miR-548i, hsa-miR-548j-5p, hsa-miR-548k,
hsa-miR-548l, hsa-miR-548n, hsa-miR-548o-5p, hsa-miR-548t-5p, hsa-miR-548w, hsa-miR-548y, hsa-miR-550a-3p, hsa-miR-550b-2-5p, hsa-miR-557, hsa-miR-5580-3p, hsa-miR-5581-3p, hsa-miR-559, hsa-miR-5590-5p, hsa-miR-569, hsa-miR-5693, hsa-miR-597-3p, hsa-miR-598-3p, hsa-miR-613, hsa-miR-619-3p, hsa-miR-634, hsa-miR-6505-5p, hsa-miR-6509-5p, hsa-miR-653-5p, hsa-miR-655-3p, hsa-miR-6731-5p,
hsa-miR-6734-5p, hsa-miR-6738-5p, hsa-miR-6758-5p, hsa-miR-6765-5p, hsa-miR-6778-5p, hsa-miR-6780b-5p, hsa-miR-6783-5p, hsa-miR-6788-5p, hsa-miR-6792-5p, hsa-miR-6806-5p, hsa-miR-6825-5p, hsa-miR-6838-3p, hsa-miR-6872-3p, hsa-miR-6878-5p, hsa-miR-6891-5p, hsa-miR-7106-5p, hsa-miR-7158-3p, hsa-miR-765, hsa-miR-769-5p, hsa-miR-7851-3p, hsa-miR-7856-5p, hsa-miR-8054, hsa-miR-8055, hsa-miR-8068, hsa-miR-8085,
hsa-miR-876-3p, hsa-miR-876-5p, hsa-miR-877-3p, hsa-miR-890, hsa-miR-891b, hsa-miR-92b-3p, hsa-miR-943
